CCDC120 (Homo sapiens): relations recorded in MSigDB transcription factor motif sets

CCDC120 has its expression controlled by BACH2; FOXF2; JUN; LEF1; PDX1; TCF3; VDR; ZEB1.